Organism: Homo sapiens
Source: Harmonizome dataset GeneSigDB Published Gene Signatures
Set type: PubMedID
Association: gene-PubMedID associations by PubMedID of publication reporting gene signature
Measurement: association by data aggregation

Genes (22):
BOP1, CCL3, CCND2, CCR6, DDX21, DKC1, IL13, IL2RA, IL5, IL9, IRF4, LIF, LTA, MAT2A, MYC, NOLC1, NOP16, NOP56, SLC30A1, SOCS2, TNFRSF11B, ZBED2

Gene set: 15735688-Table1
Study: PMID:15735688
Link: http://genesigdb.org/genesigdb/signaturedetail.jsp?signatureId=15735688-Table1
